Organism: Homo sapiens
Source: Enrichr library BioPlex 2017
Set type: proteins that physically interact with the named protein or belong to its complex
Resource: http://bioplex.hms.harvard.edu/

Genes (11):
C3AR1, SLC39A12, POMK, EVL, HDAC10, CPVL, UPK1A, CD164L2, SLC39A4, PEX19, RTN4IP1

Set: LETMD1
